Curated Gene Ontology annotations of one organism
Evidence codes: EXP inferred from experiment

A2-type glycerophospholipase activity (molecular function, GO:0004623)
- C0HJP9 (Phospholipase A2 3): enables, EXP PMID:26051123

extracellular region (cellular component, GO:0005576)
- P0DUP0 (Basic phospholipase A2 homolog BdipTx-I): located in, EXP PMID:29170054
- C0HJP9: located in, EXP PMID:26051123
- P0DUP1 (Basic phospholipase A2 homolog Bneu-I): located in, EXP PMID:10519651

Organism: Bothrops diporus
